Organism: Saccharomyces cerevisiae S288C
Source: Saccharomyces Genome Database phenotype annotations

Genes whose perturbation gives this phenotype (5):
- RAD57 (putative DNA-dependent ATPase RAD57): null, classical genetics, increased sensitivity to the microtubule poison mAMSA in the null mutant PMID:42679034
- MRE11 (MRX complex nuclease subunit): null, classical genetics, increased sensitivity to the microtubule poison mAMSA in the null mutant PMID:42679034
- RAD55 (putative DNA-dependent ATPase RAD55): null, classical genetics, increased sensitivity to the microtubule poison mAMSA in the null mutant PMID:42679034
- RAD52 (recombinase RAD52): null, classical genetics, increased sensitivity to the microtubule poison mAMSA in the null mutant PMID:42679034
- TOP2 (DNA topoisomerase 2): reduction of function, classical genetics PMID:18723844; overexpression, classical genetics, increased sensitivity to the microtubule poison mAMSA in a strain expressing endogenous TOP2; synthe PMID:42679034

Phenotype: resistance to chemicals: decreased (amsacrine)
Parent terms: is a resistance to chemicals: decreased
